catecholamine biosynthetic process
Sus scrofa, Gene Ontology annotations

The chemical reactions and pathways resulting in the formation of any of a group of physiologically important biogenic amines that possess a catechol (3,4-dihydroxyphenyl) nucleus and are derivatives of 3,4-dihydroxyphenylethylamine.

Identifier: GO:0042423
Synonyms: catecholamine anabolism; catecholamine biosynthesis; catecholamine formation; catecholamine synthesis
Parent terms: is a catecholamine metabolic process; is a catechol-containing compound biosynthetic process; is a biogenic amine biosynthetic process
Child terms with annotated genes: dopamine biosynthetic process (5); epinephrine biosynthetic process (2); norepinephrine biosynthetic process (3)
Aspect: biological process
Evidence codes: IEA electronic annotation

Genes annotated directly (1):
- TH (tyrosine hydroxylase): involved in, IEA

Further genes annotated to more specific terms (7):
- DAO (D-amino acid oxidase)
- DBH (dopamine beta-hydroxylase)
- DDC (dopa decarboxylase)
- GCH1 (GTP cyclohydrolase 1)
- INSM1 (INSM transcriptional repressor 1)
- PNMT (phenylethanolamine N-methyltransferase)
- TGFB2 (transforming growth factor beta 2)
